Organism: Mus musculus
Source: miEAA, miRTarBase mature

microRNAs (4):
mmu-miR-3067-5p mmu-miR-3470b mmu-miR-582-3p mmu-miR-692

microRNA set: Cd300lf
